Organism: Homo sapiens
Source: Gene Ontology annotations
Aspect: molecular function
Evidence codes: IEA electronic annotation

Genes annotated directly (1):
- GALE (UDP-galactose-4-epimerase): enables, IEA

GO term: UDP-N-acetylglucosamine 4-epimerase activity
Catalysis of the reaction: UDP-N-acetyl-D-glucosamine = UDP-N-acetyl-D-galactosamine.
Identifier: GO:0003974
Parent terms: is a racemase and epimerase activity, acting on carbohydrates and derivatives
